Organism: Mus musculus (genes given as human orthologs)
Source: Harmonizome dataset MPO Gene-Phenotype Associations
Set type: phenotype
Association: gene-phenotype associations from phenotyping studies of knockout mice
Measurement: association by various assays depending on phenotype

Genes (2):
- EFNB1 (ephrin B1)
- JUN (Jun proto-oncogene, AP-1 transcription factor subunit)

Gene list: abnormal cardiac neural crest cell migration
any anomaly in the migratory path of cardiac neural crest cells (NCCs), a subpopulation of cranial NCCs which originate from the lower hindbrain between the otic placode and third somite and migrate to the circumpharyngeal ridge (an arc-shape ridge located dorsal to the forming caudal pharyngeal arches) and then into the 3rd, 4th and 6th pharyngeal arches and the cardiac outflow tract (OFT); cardiac NCCs undergo migration away from the neural tube by following a dorsolateral path under the ectoderm, leading them to the pharyngeal arches; after pausing, they resume migration under the pharyngeal endoderm and, along the aortic arch arteries, populate the cardiac OFT where they contribute the aorticopulmonary septum, and ultimately colonize the heart to form the ventricular septum and cardiac ganglia (Mammalian Phenotype Ontology, MP_0012752)
Link: http://www.informatics.jax.org/searches/Phat.cgi?id=MP:0012752
